death-inducing signaling complex assembly (GO:0071550)
Mus musculus, miEAA, GO Annotations indirect mature

microRNAs (20):
mmu-miR-10a-5p, mmu-miR-10b-5p, mmu-miR-1195, mmu-miR-1199-5p, mmu-miR-124-3p, mmu-miR-134-5p, mmu-miR-155-5p, mmu-miR-15a-5p, mmu-miR-298-5p, mmu-miR-3075-5p, mmu-miR-3079-5p, mmu-miR-3082-5p, mmu-miR-3089-5p, mmu-miR-339-5p, mmu-miR-466h-3p, mmu-miR-5135, mmu-miR-665-3p, mmu-miR-706, mmu-miR-709, mmu-miR-876-5p
